Organism: Homo sapiens
Source: ChEA3 tissue library, ovary
Content: genes co-expressed with the factor in samples of this tissue

Co-expressed genes (300):
RAPGEF6, LYPD4, SULT6B1, RP4-801G22.3, BRD10, CRYBG3, BTBD8, XRN1, PTH, HEATR5B, RP11-16E18.1, OR4S1, CCDC169-SOHLH2, FRYL, DYDC1, ROCK1, OR1C1, OR9G1, STAG1, PDS5B, OR2B2, ANKRD26, EFCAB8, OR8G1, PKN2,
GOLGA4, STK31, CEP290, AKAP11, ITSN2, EEA1, CHM, ARHGAP12, SNX13, USP47, DTHD1, USP34, OR2G2, ZDHHC17, VPS13A, TPP2, ATR, ATRX, MON2, KAT2B, TAF1, CDC42BPA, ZNF727, RAB3GAP2, RALGAPA1,
HNRNPCL1, ZFPM2, CIP2A, ATAD2B, UBR1, LCORL, DNAJC13, PIKFYVE, TRIP11, OR56B3P, FHIP2A, AC007238.1, KTN1, MAP3K2, GML, FBXO30, ZNF292, CNOT6L, SMG1, LRBA, ATP11B, TEKT3, VWC2L, AHCTF1, RBM45,
SMCHD1, USP45, TOP2B, BLTP1, PRAMEF14, AKAP17BP, SETX, NIPBL, RB1, DHX40P1, FAM135A, UBR2, C2CD5, DOP1A, TRIM23, FBXO39, MYO5BP2, PALS2, COL22A1, SLMAP, CATSPERE, VPS13B, ATP11C, CLASP2, RP11-51L5.5,
TRIP12, ARFGEF1, OR56A4, KRTAP13-2, KIF27, GCC2, ZMYM2, FAM231C, ASCC3, CENPC, CEP97, RSPH10B2, RALYL, RTN3P1, THOC2, RP11-728K20.1, GOLGB1, CYP2A7P1, ERCC6L2, LTN1, TXNRD3, ELF2, NUP58, CNTRL, LINC00328-2P,
RAD50, ARL13A, DOCK7, ZNF343, CNTN3, SUPT20H, PIK3CA, RNF6, RP11-274B18.3, ZNF25, ATE1, IBTK, ROCK2, ARL17B, PASD1, JMJD1C, BRCA2, OSBPL8, NPIPB8, DMP1, SHPRH, TRAJ6, DGKH, KCNJ13, TRGV5P,
HELZ, TRBV29-1, RP11-166N6.3, QSER1, ANKAR, TTC21B, SATB2, ZEB1, ERBIN, AGTPBP1, CTR9, DZIP3, UGGT2, MTND5P9, POLR3DP1, KIF16B, TRBV7-6, ZNF107, MYCBP2, PSME4, UBR5, TRAV35, VPS13C, GS1-388B5.3, RP11-180P8.4,
DCDC2C, SLITRK2, TBC1D3P4, GSTA10P, SENP1, PLEKHH2, RP11-585F1.6, RP11-213G2.1, CHD1, UNC13B, TRDJ2, ANKRD36, CRISP2, ZFC3H1, MED23, OR7E4P, PRDM9, REV1, ZMYM1, DMTF1, BPTF, MSH3, NBEA, PJA2, RSPH10B,
TRAV41, PMS2, OR3A5P, MED13, CASP8AP2, DPP8, MORC3, MALRD1, DMXL1, CYP2A13, STXBP4, RXFP2, PCF11, KIR2DL3, DNAH7, ASCL4, SOS2, RP11-170L3.6, TRAV8-7, CFTRP3, WASHC2A, RP11-507K13.4, LAIR2, C5orf47, MRPL50P1,
AKAP9, MTCYBP3, TRAJ22, RP11-228G3.1, AQR, DEFA5, RP11-98J23.2, GPR33, ZNF519P3, OR2B6, RPL12P3, RP11-459D20.1, LRRCC1, TRGJP1, COG6, OR10G2, MTND5P13, XPO4, TRAV12-1, TRIM51HP, BLTP3B, SLC66A1LP, OR7E129P, ATP8A1, NIN,
SPICE1, PTPN12, ACTR3BP3, PHF20L1, RNF2P1, WDFY3, RP11-505K9.3, COG3, HNRNPA1P45, KIF2A, RP11-701I24.1, SMG1P3, ARHGAP21, CAPN7, VN1R38P, PRAMEF20, OR5H6, NAT16, EDEM3, CDC16, WASHC2C, PHIP, CADPS, LIM2, CEP120,
RP11-166N6.1, PGLYRP3, RP11-213G2.3, OR6U2P, OR4C4P, ZNF404, CH17-132F21.4, PRAMEF34P, TRPC1, BSPH1, OR6M2P, CLOCK, ZNF859P, OR6B1, OR4F6, CTB-56J15.1, VWA8P1, MIA3, RGPD6, POM121L2, OR10G9, OR2J1, ABCC13, TDRD3, OR6P1

Transcription factor: ZNF654 (zinc finger protein 654)
